Organism: Drosophila melanogaster
Source: Gene Ontology annotations
Aspect: molecular function
Evidence codes: IBA biological aspect of ancestor; IDA direct assay; ISS sequence or structural similarity

Genes annotated directly (2):
- Dph3 (Diphthamide biosynthesis 3): enables, ISS
- fh (frataxin): enables, IDA PMID:18540637; IBA

GO term: iron chaperone activity
Directly binding to and delivering iron ions to a target protein.
Identifier: GO:0034986
Synonyms: iron carrier activity
Parent terms: is a metallochaperone activity
